FEZF2+ CFTR+ Layer 5-6 Glutamatergic Neuron CL0000679
Homo sapiens, Enrichr library Azimuth Cell Types 2021

Set type: marker genes of a cell type
Resource: https://azimuth.hubmapconsortium.org/

Genes (10):
- CALCRL (calcitonin receptor like receptor)
- CCN2 (cellular communication network factor 2)
- CFTR (CF transmembrane conductance regulator)
- CLDN1 (claudin 1)
- EPB41L4A (erythrocyte membrane protein band 4.1 like 4A)
- ERG (ETS transcription factor ERG)
- FEZF2 (FEZ family zinc finger 2)
- MCTP2 (multiple C2 and transmembrane domain containing 2)
- NR4A2 (nuclear receptor subfamily 4 group A member 2)
- TMEM244 (transmembrane protein 244)
